# PD226802

Organism: Homo sapiens
Source: Probes & Drugs

Targets (4):
- LMNA (lamin A/C): biochemical pActivity 5.55
- MAPK1 (mitogen-activated protein kinase 1): biochemical pActivity 5.0
- MAPT (microtubule associated protein tau): biochemical pActivity 5.85
- RORC (RAR related orphan receptor C): biochemical pActivity 4.82
